Organism: Nakaseomyces glabratus CBS 138
Source: Gene Ontology annotations
Aspect: cellular component
Evidence codes: IEA electronic annotation

Genes annotated directly (2):
- CAGL0H09438g: located in, IEA
- KAR3 (Kar3p): located in, IEA

Further genes annotated to more specific terms (1):
CAGL0I07029g

GO term: astral microtubule
Any of the spindle microtubules that radiate in all directions from the spindle poles and are thought to contribute to the forces that separate the poles and position them in relation to the rest of the cell.
Identifier: GO:0000235
Parent terms: is a spindle microtubule; is a cytoplasmic microtubule; part of aster
Child terms with annotated genes: mitotic spindle astral microtubule (2)
